Set: regulation of cholesterol biosynthetic process
Species: Homo sapiens
Database: Harmonizome dataset GO Biological Process Annotations
Description: Any process that modulates the frequency, rate or extent of the chemical reactions and pathways resulting in the formation of cholesterol. (Gene Ontology, GO_0045540)
Link: http://amigo.geneontology.org/amigo/term/GO:0045540
Set type: biological process
Association: gene-biological process associations from curated gene annotations
Measurement: association by literature curation

Genes (12):
ABCG1, APOB, APOE, DHCR7, FGF1, PEX2, POR, PRKAA1, SCAP, SEC14L2, SOD1, SREBF1
